Organism: Homo sapiens
Source: DisGeNET, all sources
Class: Disease or Syndrome

Score 0.3 or more (1):
GINS1

Score below 0.1, mostly text-mined (5):
- CAMP (cathelicidin antimicrobial peptide)
- CSF3 (colony stimulating factor 3)
- CSF3R (colony stimulating factor 3 receptor)
- GATA2 (GATA binding protein 2)
- CXCR4 (C-X-C motif chemokine receptor 4)

Disease: Chronic neutropenia
UMLS: C0746882
